Set: DG(16:1n7/0:0/18:1n9)
Species: Homo sapiens
Database: Harmonizome dataset HMDB Metabolites of Enzymes
Link: http://www.hmdb.ca/metabolites/HMDB56158
Set type: metabolite
Association: protein-metabolite associations by manual literature curation
Measurement: association by literature curation

Genes (108):
AGK, AKAP13, ARAF, ARHGAP29, ARHGAP45, ARHGEF2, ARHGEF28, AWAT1, AWAT2, BRAF, CDC42BPA, CDC42BPB, CDC42BPG, CDIPT, CDS1, CDS2, CEL, CHPT1, CIT, DAGLA, DAGLB, DEF8, DGAT1, DGAT2, DGAT2L6,
DGKA, DGKB, DGKD, DGKE, DGKG, DGKH, DGKI, DGKK, DGKQ, GAL3ST1, GMIP, KSR1, KSR2, LIPC, LIPE, LIPF, LIPG, LPL, MOGAT1, MOGAT2, MOGAT3, MYO9B, PCYT1A, PGS1, PITPNM1,
PLCB1, PLCB2, PLCB3, PLCB4, PLCD1, PLCD3, PLCD4, PLCE1, PLCG1, PLCG2, PLCH1, PLCH2, PLCZ1, PLEKHM1, PLEKHM3, PLPP1, PLPP2, PLPP3, PNLIP, PNLIPRP1, PNLIPRP2, PNLIPRP3, PNPLA2, PNPLA3, PNPLA4,
PRKCA, PRKCB, PRKCD, PRKCE, PRKCG, PRKCH, PRKCI, PRKCQ, PRKCZ, PRKD1, PRKD2, PRKD3, RAF1, RAPGEF2, RASGRP1, RASGRP2, RASGRP4, RASSF1, ROCK1, ROCK2, SGMS1, SGMS2, SLC27A1, STAC3, TNS2,
TRPC3, TRPC6, TRPC7, UNC13A, UNC13B, UNC13C, VAV2, VAV3
